5-diphosphoinositol pentakisphosphate 1-kinase activity
Sus scrofa, Gene Ontology annotations

Catalysis of the reaction: ATP + 1D-myo-inositol 5-diphosphate pentakisphosphate = ADP + 1D-myo-inositol bisdiphosphate tetrakisphosphate.

Identifier: GO:0033857
Parent terms: is a diphosphoinositol pentakisphosphate kinase activity
Aspect: molecular function
Evidence codes: IBA biological aspect of ancestor; IEA electronic annotation

Genes annotated directly (2):
- PPIP5K2 (diphosphoinositol pentakisphosphate kinase 2): enables, IBA; IEA
- PPIP5K1 (diphosphoinositol pentakisphosphate kinase 1): enables, IBA; IEA
